Organism: Homo sapiens
Source: Harmonizome dataset Pathway Commons Protein-Protein Interactions
Set type: interacting protein
Association: protein-protein associations from low-throughput or high-throughput protein-protein interaction data
Measurement: association by data aggregation

Genes (11):
- ATP5F1C (ATP synthase F1 subunit gamma)
- CUX1 (cut like homeobox 1)
- DAXX (death domain associated protein)
- KATNBL1 (katanin regulatory subunit B1 like 1)
- LGALS7B (galectin 7B)
- MAPK6 (mitogen-activated protein kinase 6)
- MRPL9 (mitochondrial ribosomal protein L9)
- RDH11 (retinol dehydrogenase 11)
- SGSM2 (small G protein signaling modulator 2)
- TOE1 (target of EGR1, exonuclease)
- UBC (ubiquitin C)

Gene set: CA12
carbonic anhydrase XII. Carbonic anhydrases (CAs) are a large family of zinc metalloenzymes that catalyze the reversible hydration of carbon dioxide. They participate in a variety of biological processes, including respiration, calcification, acid-base balance, bone resorption, and the formation of aqueous humor, cerebrospinal fluid, saliva, and gastric acid. This gene product is a type I membrane protein that is highly expressed in normal tissues, such as kidney, colon and pancreas, and has been found to be overexpressed in 10% of clear cell renal carcinomas. Three transcript variants encoding different isoforms have been identified for this gene. [provided by RefSeq, Jun 2014] (NCBI Entrez Gene Database, 771)
Link: http://www.ncbi.nlm.nih.gov/gene/771
